Organism: Caenorhabditis elegans
Source: WormBase anatomy annotations

Genes expressed here (4):
- hlh-2 (Helix-loop-helix protein hlh-2): WBPaper00002826
- elt-6 (Transcription factor elt-6): WBPaper00004833
- egl-18 (Putative transcription factor egl-18): WBPaper00004833
- pha-4 (Defective pharyngeal development protein 4): WBPaper00031983

Genes expressed here: WBPaper00040986 (15):
sup-37 ceh-21 pal-1 R144.3 saeg-2 die-1 tps-2 zip-8 madf-10 egl-27 ceh-41 dhhc-10 fkh-4 lin-26 sdz-28

Structure: MSpaapp
embryonic cell
Identifier: WBbt:0006204
Parent terms: is a apoptotic cell; is a embryonic cell
